Absence Seizures MP:0003216
Mus musculus, Enrichr library MGI Mammalian Phenotype Level 4 2024

Set type: genes associated with a phenotype
Resource: http://www.informatics.jax.org/

Genes (17):
C1qa, Gabrg2, Slc9a1, Kdm1a, Gria4, Tef, Mbp, Sult4a1, Cacng2, Gabbr1, Cacna2d2, Cacna1a, Gabrd, Ube3a, Gabra1, Celf4, Hcn2
